Organism: Homo sapiens
Source: MSigDB 2026.2.Hs, GO molecular function

Members (21):
HCN1, HCN2, HCN3, HCN4, NALCN, PKD2, SCN10A, SCN11A, SCN1A, SCN2A, SCN2B, SCN3A, SCN3B, SCN4A, SCN4B, SCN5A, SCN7A, SCN8A, SCN9A, TMEM43, TPCN1

Gene list: GOMF_VOLTAGE_GATED_SODIUM_CHANNEL_ACTIVITY
voltage-gated sodium channel activity
Exact source: GO:0005248
